# familial focal epilepsy with variable foci 4

Organism: Xenopus laevis
Source: Alliance of Genome Resources disease annotations
Evidence codes: IEA electronic annotation

A familial focal epilepsy with variable foci that is characterized by onset of focal seizures in the first years of life and that has material basis in heterozygous mutation in the SCN3A gene on chromosome 2q24.

Associated genes (2):
- scn3a.L (sodium channel, voltage gated, type III alpha subunit L homeolog): implicated via orthology, IEA based on SCN3A (Hsa)
- scn3a.S (sodium channel, voltage gated, type III alpha subunit S homeolog): implicated via orthology, IEA based on SCN3A (Hsa)

Identifier: DOID:0081424
Synonyms: FFEVF4
Parent terms: is a familial focal epilepsy with variable foci
